# superficial cell layer of bladder urothelium

Organism: Mus musculus
Source: Alliance of Genome Resources curated wild-type expression
Aspect: anatomical structure

The superficial cell layer of bladder urothelium (syn: luminal cell layer of bladder urothelium) (TS:22-TS:28) is the epithelial layer of cells lining the bladder lumen, comprised of superficial cells and intermediate cells of bladder urothelium from TS:22-TS:28.

Genes expressed here (16):
- S100a1 (S100 calcium binding protein A1): (TS24, immunohistochemistry) PMID:35648290; (TS26, immunohistochemistry) PMID:35648290; 8 more
- Rgs5 (regulator of G-protein signaling 5): (TS23, RNA in situ)
- Upk1a (uroplakin 1A): (TS24, immunohistochemistry) PMID:39798644
- Gata2 (GATA binding protein 2): (TS24, immunohistochemistry) PMID:39798644
- Upk3b (uroplakin 3B): (TS26, RNA in situ) PMID:32179912
- Upk1b (uroplakin 1B): (TS28, RNA in situ) PMID:35648290; (TS24, immunohistochemistry) PMID:35648290; 11 more
- Upk3a (uroplakin 3A): (TS24, immunohistochemistry) PMID:25968320
- Kdm1a (lysine (K)-specific demethylase 1A): (TS22, RNA in situ)
- Six6 (sine oculis-related homeobox 6): (TS23, RNA in situ)
- Dnmt1 (DNA methyltransferase 1): (TS22, RNA in situ); (TS23, RNA in situ)
- Trim9 (tripartite motif-containing 9): (TS23, RNA in situ)
- Elf2 (E74-like factor 2): (TS23, RNA in situ)
- Uchl1 (ubiquitin carboxy-terminal hydrolase L1): (TS28, immunohistochemistry) PMID:25968320; (TS23, immunohistochemistry) PMID:25968320
- Lgals3 (lectin, galactose binding, soluble 3): (TS24, immunohistochemistry) PMID:39798644
- Fabp4 (fatty acid binding protein 4, adipocyte): (TS28, immunohistochemistry) PMID:40167323
- Gata3 (GATA binding protein 3): (TS24, immunohistochemistry) PMID:39798644

Identifier: EMAPA:32273
Parent terms: part of urothelium of bladder
